PD129267
Homo sapiens, Probes & Drugs

Targets (11):
- HDAC1 (histone deacetylase 1): biochemical pActivity 7.85
- HDAC10 (histone deacetylase 10): biochemical pActivity 7.85
- HDAC11 (histone deacetylase 11): biochemical pActivity 7.85
- HDAC2 (histone deacetylase 2): biochemical pActivity 7.85
- HDAC3 (histone deacetylase 3): biochemical pActivity 7.85
- HDAC4 (histone deacetylase 4): biochemical pActivity 7.85
- HDAC5 (histone deacetylase 5): biochemical pActivity 7.85
- HDAC6 (histone deacetylase 6): biochemical pActivity 7.85
- HDAC7 (histone deacetylase 7): biochemical pActivity 7.85
- HDAC8 (histone deacetylase 8): biochemical pActivity 7.85
- HDAC9 (histone deacetylase 9): biochemical pActivity 7.85
